# regulation of receptor clustering

Organism: Mus musculus
Source: Gene Ontology annotations
Aspect: biological process
Evidence codes: IEA electronic annotation; ISO sequence orthology

Any process that modulates the frequency, rate or extent of receptor clustering.

Genes annotated directly (1):
- Gsn (gelsolin): involved in, IEA; ISO

Further genes annotated to more specific terms (31):
- Agrn (agrin)
- Cd81 (CD81 antigen)
- Crkl (Crk like proto-oncogene, adaptor protein)
- Dag1 (dystroglycan 1)
- Dlg4 (discs large MAGUK scaffold protein 4)
- Frrs1l (ferric-chelate reductase 1 like)
- Fzd9 (frizzled class receptor 9)
- Git1 (GIT ArfGAP 1)
- Grip2 (glutamate receptor interacting protein 2)
- Gripap1 (GRIP1 associated protein 1)
- Iqsec2 (IQ motif and Sec7 domain 2)
- Lama1 (laminin, alpha 1)
- Lamb1 (laminin B1)
- Lamc1 (laminin, gamma 1)
- Lrp4 (low density lipoprotein receptor-related protein 4)
- Mesd (mesoderm development LRP chaperone)
- Musk (muscle, skeletal, receptor tyrosine kinase)
- Nsf (N-ethylmaleimide sensitive fusion protein)
- Pick1 (protein interacting with C kinase 1)
- Ppfia1 (protein tyrosine phosphatase, receptor type, f polypeptide (PTPRF), interacting protein (liprin), alpha 1)
- Ptn (pleiotrophin)
- Shank3 (SH3 and multiple ankyrin repeat domains 3)
- Shisa6 (shisa family member 6)
- Shisa7 (shisa family member 7)
- Slc7a11 (solute carrier family 7 (cationic amino acid transporter, y+ system), member 11)
- Snx27 (sorting nexin family member 27)
- Sorbs1 (sorbin and SH3 domain containing 1)
- Sorbs2 (sorbin and SH3 domain containing 2)
- Ssh1 (slingshot protein phosphatase 1)
- Tnfaip6 (tumor necrosis factor alpha induced protein 6)
- Zdhhc2 (zinc finger, DHHC domain containing 2)

Identifier: GO:1903909
Parent terms: is a regulation of protein localization to membrane
Regulates: regulates receptor clustering
Child terms with annotated genes: regulation of glutamate receptor clustering (15); negative regulation of receptor clustering (2); positive regulation of receptor clustering (20); regulation of skeletal muscle acetylcholine-gated channel clustering (13)
